Set: hsa-miR-3912
Species: Homo sapiens
Database: Enrichr library TargetScan microRNA 2017
Set type: predicted targets of a microRNA
Resource: http://www.targetscan.org/

Genes (407):
UBN2, TSPAN5, CAPN5, KCTD14, SETBP1, FYB2, ARID1B, IPPK, NEDD9, ZNF100, AHI1, IL15RA, GREM2, PHC3, GRK2, LANCL1, DIDO1, AFF3, ARFIP2, PHF20L1, FIBCD1, PDGFC, SLC34A1, GAPVD1, MCF2L,
C9orf72, CSGALNACT2, CDKN2B, SHOC2, MRPL36, MRFAP1, GART, APC, S100B, PLPP3, SRGAP3, BIN3, SLC39A9, PAIP2B, LRP6, METTL2A, GJA5, ETNK1, GRB10, ZNF721, HMGA2, DMD, E2F3, DCTN4, MCC,
CPSF6, HDAC4, CHRNB3, ARID2, EEF2K, SETMAR, ELMOD2, SMPDL3B, APOL4, SNED1, SERP1, CNTN6, SSTR1, SYNJ2, ATXN3, CTU1, ARF6, SLC7A1, GRSF1, DENR, STEAP2, NUAK1, ST6GAL2, SMPX, BCL2L14,
IGSF3, FPR3, CD84, TMEM63A, METTL2B, CCDC142, RREB1, SACS, LONRF2, FERMT2, NDST1, CUL3, MYT1L, FBXL18, GTF2H5, LEPROT, OLFML1, CCDC71L, CGREF1, LEMD3, HINT3, KCNA1, OTUD3, SP3, JAKMIP3,
PXDN, RBMS3, CHN1, ZDHHC5, WNT1, SETD7, MRPS34, TRPS1, RCAN3, CD160, NF2, ADAM8, SCRN3, MMGT1, BTBD7, TSPOAP1, SYNRG, ZNF148, PID1, ANKRD40, IGFN1, DMP1, LINC02875, LINC03122, EPC1,
TMX4, GABRG1, LFNG, IL22, QKI, ATOH7, AKAP8, WDR81, EXOC5, RBM33, PTGR3, PCLO, EML1, TEKT4P2, SRL, MBNL3, UMPS, ZNF326, IDS, HNRNPA0, MFSD1, RIMS3, PRMT2, RILPL1, ETV5,
RUNX3, CDC27, LARP4, RPL13A, PDE2A, RUFY3, MEGF9, LRPAP1, SCYL2, DGCR2, INSR, VEZF1, PRELID2, ST8SIA3, BORCS6, GDAP2, LRIG2, TRMT10C, HPCAL1, KLHL6, ARHGAP17, CLCN4, AGPAT5, USP48, KCNJ8,
PDZD9, PDSS2, GALNT2, CSNK1D, PAFAH2, PTTG1IP, ZMAT3, ST8SIA5, LEF1, NR2C2, TBC1D26, CAMK2G, ZKSCAN2, LCN10, CLDN1, PANK2, TNRC6C, ZNF566, MAFIP, BCL2L15, SELENOF, CHST15, OPA3, FUT2, SLC18A2,
ATG9A, CSMD1, POTEF, TMEM168, HOXA13, ATP8A1, DLGAP2, IFT57, DCUN1D2, DLST, FAIM2, RRP15, NACC2, SLC35F6, PPM1A, ANGPTL4, ZNF804A, MTSS1, AIFM1, DYNC1I2, TMEM263, SHROOM3, RAP2B, LINC03042, IL2RA,
KIF5B, NEDD4L, FHDC1, ZNF208, BTNL9, AP2B1, VPS13C, ARMCX3, PHF21B, LUZP1, RAB11FIP4, ABTB1, NDUFA10, IQSEC3, TULP4, ISLR2, SERBP1, PLEKHF2, CABLES1, CERS3, SHE, IAPP, TAF15, FOXL2, CGNL1,
MTRNR2L1, PNPLA3, KLHDC7B, EMP2, RSAD2, TSC1, CCR2, PEDS1-UBE2V1, QSER1, CLIC4, BNC2, SLC13A3, CFAP161, ZNF655, PXYLP1, LGALS8, ACTB, AFF4, GFAP, BCL6, TBL1X, RNF103, SLC35E1, DCX, NDUFC2-KCTD14,
FOXE1, TSPAN13, DENND1B, PHF7, WIPI2, TLCD4, NFE2L1, BRD3, ANKRD44, PDLIM4, HHIP, UFM1, NFAT5, DUOX2, RNF144A, RAB3GAP1, INSIG2, SRP68, MID1, TBCEL, CALD1, UHMK1, ZNF275, WLS, MEGF10,
CHTOP, FLYWCH1, THUMPD1, FAM107B, MTAP, MYLK4, JOSD1, CD99L2, NIPAL3, HAPSTR1, TMEM178A, ATAD1, BSN, TMEM68, BEND4, SSH1, PLCH1, LPP, UBE2V1, VAPA, TNRC6A, LUZP2, PRICKLE1, MYB, GLRX,
NTAQ1, DSEL, SLC6A19, ARHGAP21, PGM5, BACH2, ULK1, NUP50, ARL13B, EPPIN, HTR1D, MRPL30, BMPR2, DISC1, FOXK1, RNF222, TREML4, SYNGR1, ADPRHL1, DCAF12, SLC7A2, NYNRIN, FAM171A1, ETS2, MUC20,
SUB1, KSR2, TGOLN2, BCAP31, GASK1A, RASSF2, CBFA2T3, LCP1, BCLAF1, EGR3, OCLN, ICMT, CHRNB2, SGPL1, EEIG2, BMS1, APH1B, ARID4B, CD200, NPY1R, NF1, CAPZA2, CCDC144NL, MARCHF6, CFAP65,
USP38, ONECUT2, MRPL10, MCM9, SEMA5A, LSM14A, SOCS6, WDR5, PPARGC1A, FAR1, SH3KBP1, ERBB4, ZDHHC21, DPYSL2, NCAM2, ST8SIA2, AKAIN1, TOMM40L, MTDH, ZXDB, GRIN2A, POTEE, LIN28B, EMILIN2, MPHOSPH6,
DUSP7, STRBP, ARGFX, EIF4B, CELF3, SEC62, BASP1
